LMAN2
Homo sapiens, miEAA, NPInter mature

microRNAs (45):
hsa-miR-200c-3p, hsa-miR-199b-3p, hsa-miR-26b-3p, hsa-miR-375-3p, hsa-miR-944, hsa-miR-518e-3p, hsa-miR-579-3p, hsa-miR-936, hsa-miR-124-3p, hsa-miR-539-5p, hsa-miR-132-3p, hsa-miR-200b-3p, hsa-miR-429, hsa-miR-22-3p, hsa-miR-7-1-3p, hsa-miR-494-3p, hsa-miR-141-3p, hsa-miR-34b-3p, hsa-miR-452-3p, hsa-miR-374b-3p, hsa-miR-23c, hsa-miR-374a-3p, hsa-miR-4273, hsa-miR-582-3p, hsa-miR-15b-3p,
hsa-miR-302d-3p, hsa-miR-200a-3p, hsa-miR-581, hsa-miR-3129-5p, hsa-miR-553, hsa-miR-224-3p, hsa-miR-935, hsa-miR-212-3p, hsa-miR-493-3p, hsa-miR-23b-3p, hsa-miR-664a-3p, hsa-miR-23a-3p, hsa-miR-578, hsa-miR-2116-3p, hsa-miR-222-3p, hsa-miR-4261, hsa-miR-302b-3p, hsa-miR-199a-3p, hsa-miR-421, hsa-miR-130a-3p
